microRNA set: regulation of oligodendrocyte differentiation (GO:0048713)
Species: Rattus norvegicus
Database: miEAA, GO Annotations indirect mature

microRNAs (1):
- rno-miR-210-5p
